Organism: Caenorhabditis elegans
Source: WormEnrichr library GO Biological Process GeneRIF Predicted zscore
Set type: genes predicted for the term from their co-expression with genes already linked to it

Genes (200):
trr-1, C49F5.6, mbtr-1, lin-54, tbg-1, madf-6, nfi-1, ulp-2, glp-1, prmt-9, lin-65, tftc-3, sur-2, efl-1, Y24F12A.1, smgl-2, vrk-1, msh-6, orc-4, T24D1.2, rif-1.1, meg-4, lex-1, ifet-1, hcp-1,
fcd-2, met-2, teg-4, pole-1, ubr-5, imb-2, F57C9.4, spd-2, icp-1, rod-1, mus-101, npp-3, him-17, gei-6, klp-19, Y106G6H.6, mcm-7, gon-4, pola-1, apc-17, capg-1, nasp-2, rpb-3, pash-1, dsh-2,
hsr-9, ctf-4, gldr-2, ced-9, hcp-6, pcn-1, eri-1, fbxa-206, set-21, rad-50, nop-1, ergo-1, patr-1, sna-2, cyk-4, dscc-1, spt-16, hrpk-2, drp-1, emb-5, aap-1, zyg-12, swsn-2.2, ddx-17, mes-4,
evl-14, rpb-2, mtr-4, hcp-2, usp-46, top-2, dcr-1, npp-6, nefr-1, mlh-1, orc-1, npp-15, athp-1, dom-3, plk-1, npp-8, skp-1, citk-2, lin-35, hcf-1, npp-10, gsox-1, mel-28, ints-7, F26G1.1,
rcor-1, cdk-1, dnsn-1, smc-3, bath-2, glel-1, smc-4, kle-2, rmh-1, wapl-1, unc-59, T16G12.6, wee-1.3, aspm-1, glh-3, mcm-10, msh-2, npp-5, pold-1, rpa-1, prp-8, sun-1, mes-1, rnr-1, him-1,
npp-21, dpl-1, bltp-2, sin-3, hcp-4, drsh-1, jhdm-1, nmy-2, sftb-1, pig-1, ints-8, smc-6, swsn-7, trcs-2, hira-1, zen-4, ythc-2, tbc-2, bmk-1, F46B6.5, F23D12.2, syf-3, C50B6.3, ulp-1, tim-1,
cku-70, athp-2, smc-5, dsb-2, mip-2, C50F2.2, rgr-1, mcm-4, apr-1, set-24, mcm-6, C08F8.3, scc-1, cfp-1, ani-1, ndc-80, rnh-2, cdc-5L, gld-3, R11D1.1, cdl-1, hrpf-2, ccep-97, srgp-1, act-2,
dut-1, capg-2, B0205.9, isw-1, C28A5.1, duo-3, ztf-8, mcm-3, scc-3, brf-1, xpo-1, Y119C1A.1, mut-7, apc-1, lin-53, knl-1, sumv-1, spd-5, ubq-1, mcm-2, eftu-2, snpc-4, set-5, mre-11, zyg-9

Gene set: nucleotide-excision repair (GO:0006289)
